Organism: Bos taurus
Source: Gene Ontology annotations
Aspect: molecular function
Evidence codes: IEA electronic annotation

Genes annotated directly (2):
- CTSD (cathepsin D): enables, IEA
- ASTL (astacin like metalloendopeptidase): enables, IEA

Further genes annotated to more specific terms (47):
- NRIP2 (nuclear receptor interacting protein 2)
- SPPL2B
- NRIP3 (nuclear receptor interacting protein 3)
- ASPRV1
- LOC521902 (pregnancy-associated glycoprotein 2)
- PAG18 (pregnancy-associated glycoprotein 18)
- NAPSA
- PAG17 (pregnancy-associated glycoprotein 17)
- CASP3 (caspase 3)
- PAG9 (pregnancy-associated glycoprotein 9)
- HM13 (histocompatibility minor 13)
- PAG14 (pregnancy-associated glycoprotein 14)
- PAG19 (pregnancy-associated glycoprotein 19)
- BACE1 (beta-secretase 1)
- G3X7I3
- PSEN2 (presenilin 2)
- PAG7 (pregnancy-associated glycoprotein 7)
- DDI2 (DDI proteasomal shuttling factor 2)
- PAG6 (pregnancy-associated glycoprotein 6)
- PAG5 (pregnancy-associated glycoprotein 5)
- PAG2 (pregnancy-associated glycoprotein 2)
- REN (renin)
- DDI1 (DNA damage inducible 1 homolog 1)
- SPPL2A
- MGC157408 (pregnancy-associated glycoprotein)
- BACE2 (beta-secretase 2)
- MGC157405 (pregnancy-associated glycoprotein)
- CASP7 (caspase 7)
- SPPL2C
- PAG4 (pregnancy-associated glycoprotein 4)
- PGA5 (pepsinogen 5, group I (pepsinogen A))
- PAG3 (pregnancy-associated glycoprotein 3)
- PGC (progastricsin)
- PAG11 (pregnancy-associated glycoprotein 11)
- PIP (prolactin induced protein)
- PAG15 (pregnancy-associated glycoprotein 15)
- PAG10 (pregnancy-associated glycoprotein 10)
- CYM (chymosin)
- PSEN1 (presenilin 1)
- PAG12 (pregnancy-associated glycoprotein 12)
- PAG20 (pregnancy-associated glycoprotein 20)
- SPPL3
- LOC281964 (pregnancy-associated glycoprotein 1)
- PAG16 (pregnancy-associated glycoprotein 16)
- G3N087
- PAG21 (pregnancy-associated glycoprotein 21)
- PAG8 (pregnancy-associated glycoprotein 8)

GO term: aspartic-type peptidase activity
Catalysis of the hydrolysis of peptide bonds in a polypeptide chain by a mechanism in which a water molecule bound by the side chains of aspartic residues at the active center acts as a nucleophile.
Identifier: GO:0070001
Parent terms: is a peptidase activity
Child terms with annotated genes: aspartic-type endopeptidase activity (48)
